# autosomal recessive intellectual developmental disorder 3

Organism: Rattus norvegicus
Source: Alliance of Genome Resources disease annotations
Evidence codes: IEA electronic annotation

An autosomal recessive intellectual developmental disorder that has material basis in homozygous mutation in the CC2D1A gene on chromosome 19p13.

Associated genes (1):
- Cc2d1a (coiled-coil and C2 domain containing 1A): implicated via orthology, IEA based on CC2D1A (Hsa)

Identifier: DOID:0081179
Synonyms: CC2D1A-RELATED CONDITION; CC2D1A-RELATED DISORDERS; INTELLECTUAL DISABILITY, AUTOSOMAL RECESSIVE 3; mental retardation, autosomal recessive 3; MRT3
Parent terms: is a autosomal recessive intellectual developmental disorder
